InterPro Predicted Protein Domain Annotations
Organism: Homo sapiens
Source: Harmonizome
Protein domains predicted for gene products based on sequence similarity to known domain signatures

CLYBL (HpcH/HpaI aldolase/citrate lyase domain)
FAN1, POLK, RAD18, SPRTN, WRNIP1 (Zinc finger, Rad18-type putative)
HJV, RGMA, RGMB (Repulsive guidance molecule, N-terminal)
TRMT10A, TRMT10B, TRMT10C (tRNA (guanine-N1-)-methyltransferase, eukaryotic)
FAM217A, FAM217B (FAM217 family)
GSS (Glutathione synthase, N-terminal, eukaryotic)
BATF3 (Basic leucine zipper transcriptional factor ATF-like 3)
PPP5C (Serine/threonine protein phosphatase 5)
BRCA2 (Breast cancer type 2 susceptibility protein)
ACLY, SUCLA2, SUCLG1, SUCLG2 (Succinyl-CoA synthetase-like)
CDIPT (CDP-diacylglycerol-inositol 3-phosphatidyltransferase, eukaryote)
COX5B (Cytochrome c oxidase, subunit Vb, zinc binding site)
GATB (Glutamyl-tRNA(Gln) amidotransferase, subunit B, conserved site)
CNKSR1, CNKSR2, CNKSR3 (CRIC domain)
CACNG8 (Voltage-dependent calcium channel, gamma-8 subunit)
ING4 (Inhibitor of growth protein 4)
NDUFA10 (NADH:ubiquinone oxidoreductase, 42kDa subunit)
ZDHHC13 (Palmitoyltransferase ZDHHC13)
DNLZ (Mitochondrial import protein TIM15)
TUB, TULP2, TULP3 (Tubby, N-terminal)
UQCRFS1 (Ubiquinol cytochrome reductase, transmembrane domain)
TRIQK (Triple repetitive-sequence of QXXK/R protein)
CAD, OTC (Aspartate/ornithine carbamoyltransferase)
C2orf42 (Putative treble-clef, zinc-finger domain)
MED17 (Mediator complex, subunit Med17)
IL22 (Interleukin-22)
PPP1R2 (Protein phosphatase inhibitor 2 (IPP-2))
HMGCR (Hydroxymethylglutaryl-CoA reductase, eukaryotic/arcaheal type)
ASPN, BGN, DCN (Small leucine-rich proteoglycan, class I, decorin/asporin/byglycan)
MOG (Myelin-oligodendrocyte glycoprotein)
